NAD salvage (GO:0034355)
Homo sapiens, miEAA, GO Annotations indirect mature

microRNAs (2):
hsa-miR-92a-3p, hsa-miR-218-5p
